microRNA set: RP1-317E23.3
Species: Homo sapiens
Database: miEAA, NPInter mature

microRNAs (2):
- hsa-miR-196b-3p
- hsa-miR-324-3p
